Compounds and their targets, Probes & Drugs
Organism: Homo sapiens
Each line gives the genes, then the name.

MAPT (biochemical pActivity 5.6); THRB (biochemical pActivity 7.25) -> PD232968
MAPT (biochemical pActivity 5.6); TP53 (biochemical pActivity 5.85) -> PD226914
MAPT (biochemical pActivity 5.6); TP53 (biochemical pActivity 6.7) -> PD226677
MAPT (biochemical pActivity 5.62) -> PD232398
MAPT (biochemical pActivity 5.65) -> PD227124
MAPT (biochemical pActivity 5.65) -> PD228686
MAPT (biochemical pActivity 5.65) -> PD229881
MAPT (biochemical pActivity 5.65) -> PD229947
MAPT (biochemical pActivity 5.65) -> PD230986
MAPT (biochemical pActivity 5.65); ALDH1A1 (biochemical pActivity 6.05); FTL (biochemical pActivity 4.9) -> PD231691
MAPT (biochemical pActivity 5.65); L3MBTL1 (biochemical pActivity 7.0) -> PD228554
MAPT (biochemical pActivity 5.65); LMNA (biochemical pActivity 8.1) -> PD228403
MAPT (biochemical pActivity 5.68) -> PD230449
MAPT (biochemical pActivity 5.68); GAA (biochemical pActivity 4.3); RORC (biochemical pActivity 4.8) -> WAY-307457
MAPT (biochemical pActivity 5.7) -> WAY-335416
MAPT (biochemical pActivity 5.7) -> PD225961
MAPT (biochemical pActivity 5.7) -> PD226424
MAPT (biochemical pActivity 5.7) -> PD227832
MAPT (biochemical pActivity 5.7) -> PD231280
MAPT (biochemical pActivity 5.7); KDM4E (biochemical pActivity 4.4); GAA (biochemical pActivity 4.6) -> PD229376
MAPT (biochemical pActivity 5.7); LMNA (biochemical pActivity 5.7) -> PD226233
MAPT (biochemical pActivity 5.7); NCOA3 (cellular pActivity 5.17) -> cytidine
MAPT (biochemical pActivity 5.7); NR1H4 (cellular pActivity 6.34) -> PD232708
MAPT (biochemical pActivity 5.7); POLB (biochemical pActivity 4.35) -> PD230605
MAPT (biochemical pActivity 5.7); RPS6KB1 (biochemical pActivity 6.71) -> PD216865
MAPT (biochemical pActivity 5.7); USP2 (biochemical pActivity 4.65); AMPC (biochemical pActivity 4.55) -> WAY-313004
MAPT (biochemical pActivity 5.72); GAA (biochemical pActivity 4.6) -> PD233427
MAPT (biochemical pActivity 5.75) -> PD233429
MAPT (biochemical pActivity 5.78) -> PD226955
MAPT (biochemical pActivity 5.78) -> PD228256
MAPT (biochemical pActivity 5.8) -> PD230246
MAPT (biochemical pActivity 5.8); THRB (biochemical pActivity 6.4) -> PD233815
MAPT (biochemical pActivity 5.8); TP53 (biochemical pActivity 4.95) -> PD230077
MAPT (biochemical pActivity 5.82) -> PD231616
MAPT (biochemical pActivity 5.82); AMPC (biochemical pActivity 5.95); THRB (biochemical pActivity 4.9) -> PD231153
MAPT (biochemical pActivity 5.82); TP53 (biochemical pActivity 7.85) -> PD233332
MAPT (biochemical pActivity 5.85) -> PD148290
MAPT (biochemical pActivity 5.85) -> NSC309132
MAPT (biochemical pActivity 5.85) -> PD229065
MAPT (biochemical pActivity 5.85) -> PD230757
